PMC6547541-13059 2019 1713 MOESM2 ESM.xlsx-PageRank UP-Unnamed 15
Homo sapiens, Enrichr library Rummagene signatures

Study: PMC6547541
Set type: gene sets mined from supplementary tables of open-access papers
Resource: https://rummagene.com/

Labelled up (132):
CCNQ, CDK4, CIITA, COL3A1, CREB3, CTSH, DDR2, DDX19B, DKC1, DLL4, DUSP26, EAPP, EDNRB, ELOB, ENG, F2R, FGF7, FOXP2, FOXP4, FZD8, GMNN, GRB7, HAND2, HAX1, HEY1,
HIVEP3, HLF, HLX, HNF4G, HSPA5, HYAL2, INS, INSM1, KLF9, LARP1, LDB2, LGALS9, LGALS9B, LGALS9C, LSM7, MAGEL2, MAP2K5, MAPK8IP1, MED19, MEF2C, MEIS3, MEIS3P1, MEIS3P2, MLXIPL, MTPAP,
MYT1, NANOS1, NCK2, NDN, NDUFA13, NEUROD1, NGDN, NGF, NKX2-2, NOVA1, NPAS3, NPM1, NR0B1, NR6A1, NRARP, NUP93, OSR2, PAX6, PF4, PF4V1, PFDN5, PHB2, PHF1, PHGDH, PIK3R2,
POLR1C, POLR2I, POU2F3, PPP1CA, PRKACA, PRKD1, PRR16, PSMB5, PSMC2, PSME1, PTGIS, RAB26, RFX8, RGMA, RIPPLY2, RORB, RPS6KA5, SERPINE2, SLC38A3, SLIT3, SNAI2, SOX12, SRF, SRY, SSBP3,
SSBP4, STK40, SUSD4, TAF9, TAGLN3, TBL1X, TBL1Y, TCEAL1, TCF21, TCF7, TEAD3, THRSP, TLE2, TLR4, TMSB4X, TRIM6, TRIP6, TSHZ1, TSPYL2, TWIST1, TXK, TXN, USP2, VGLL3, VWC2L,
YBX1, ZCCHC12, ZCCHC18, ZFHX4, ZFP36L2, ZNF394, ZNF414
